Organism: Xenopus tropicalis
Source: Alliance of Genome Resources disease annotations
Evidence codes: IEA electronic annotation

Associated genes (10):
- cftr (cystic fibrosis transmembrane conductance regulator): implicated via orthology, IEA based on CFTR (Hsa)
- dnase1l2 (deoxyribonuclease I-like 2): marker via orthology, IEA based on DNASE1 (Hsa)
- gnrhr (gonadotropin releasing hormone receptor): marker via orthology, IEA based on GNRHR (Hsa)
- gnrhr2/nmi (type 2/nmI gonadotropin-releasing hormone receptor): marker via orthology, IEA based on GNRHR (Hsa)
- krt18 (keratin 18, type I, gene 1): marker via orthology, IEA based on KRT18 (Hsa)
- mhc2-dab (major histocompatibility complex, class II, DA beta): implicated via orthology, IEA based on HLA-DQB1 (Hsa)
- tnf (tumor necrosis factor): marker via orthology, IEA based on TNF (Hsa)
- vdr (vitamin D receptor): marker via orthology, IEA based on VDR (Hsa)
- vegfa (vascular endothelial growth factor A): marker via orthology, IEA based on VEGFA (Hsa)
- vegfb (vascular endothelial growth factor B): marker via orthology, IEA based on VEGFA (Hsa)

Disease: primary sclerosing cholangitis
A sclerosing cholangitis characterized by fibroobliterative inflammation of the biliary tract, leading to cirrhosis and portal hypertension.
Identifier: DOID:0060643
Synonyms: primary sclerosing cholangitides; PSC
Parent terms: is a sclerosing cholangitis
